# hereditary spastic paraplegia 77

Organism: Homo sapiens
Source: Rat Genome Database disease ontology annotations
Evidence codes: IAGP association of genotype and phenotype

A hereditary spastic paraplegia that has material basis in mutation in the FARS2 gene on chromosome 6p25.

Genes annotated directly (1):
- FARS2 (phenylalanyl-tRNA synthetase 2, mitochondrial): IAGP from ClinVar; IAGP from OMIM; IAGP from ClinVar PMID:25741868

Identifier: DOID:0110822
Synonyms: autosomal recessive spastic paraplegia 77; SPG77
Parent terms: is a autosomal recessive disease; is a hereditary spastic paraplegia
